Organism: Canis lupus familiaris
Source: Gene Ontology annotations
Aspect: cellular component
Evidence codes: IEA electronic annotation

Genes annotated directly (1):
- SLC11A1 (solute carrier family 11 member 1): located in, IEA

GO term: tertiary granule membrane
The lipid bilayer surrounding a tertiary granule.
Identifier: GO:0070821
Parent terms: is a secretory granule membrane; part of tertiary granule
